Organism: Canis lupus familiaris
Source: Gene Ontology annotations
Aspect: molecular function
Evidence codes: IEA electronic annotation

Genes annotated directly: enables, IEA (5):
GCK HK1 HK2 HK3 HKDC1

GO term: hexokinase activity
Catalysis of the reaction: ATP + D-hexose = ADP + D-hexose 6-phosphate.
Identifier: GO:0004396
Parent terms: is a phosphotransferase activity, alcohol group as acceptor; is a carbohydrate kinase activity
Child terms with annotated genes: glucokinase activity (5); fructokinase activity (5); mannokinase activity (3)
